# immune dysregulation, neurodevelopmental defects, and colitis

Organism: Homo sapiens
Source: Alliance of Genome Resources disease annotations
Evidence codes: IAGP association of genotype and phenotype

A physical disorder characterized by eye and brain abnormalities, inflammatory bowel disease, immune dysregulation, and other developmental issues that has material basis in homozygous or compound heterozygous mutation in the ITGAV gene on chromosome 2q32.

Associated genes (1):
- ITGAV (integrin subunit alpha V): implicated, IAGP

Identifier: DOID:0070720
Synonyms: IDNDC
Parent terms: is a autosomal recessive disease; is a physical disorder
